Organism: Schizosaccharomyces pombe
Source: Gene Ontology annotations
Aspect: biological process
Evidence codes: IMP mutant phenotype

Genes annotated directly (1):
- asp1 (inositol hexakisphosphate kinase/inositol pyrophosphate synthase): involved in, IMP PMID:27697865

GO term: regulation of mitotic spindle elongation (spindle phase three)
Any process that modulates the frequency, rate or extent of the cell cycle process in which the distance is lengthened between poles of the mitotic spindle during mitotic anaphase B (spindle phase three).
Identifier: GO:0110162
Parent terms: is a regulation of mitotic spindle elongation; is a regulation of mitotic spindle organization
Regulates: regulates mitotic spindle elongation (spindle phase three)
